# Serine/threonine-specific protein phosphatase/bis(5-nucleosyl)-tetraphosphatase

Organism: Homo sapiens
Source: Harmonizome dataset InterPro Predicted Protein Domain Annotations
Set type: protein domain
Association: protein-protein domain associations by sequence similarity to domain signatures
Measurement: association by computational motif search

Genes (13):
- PPP3CB (protein phosphatase 3 catalytic subunit beta)
- PPP2CA (protein phosphatase 2 catalytic subunit alpha)
- PPP3CC (protein phosphatase 3 catalytic subunit gamma)
- PPP1CC (protein phosphatase 1 catalytic subunit gamma)
- PPEF2 (protein phosphatase with EF-hand domain 2)
- PPP4C (protein phosphatase 4 catalytic subunit)
- PPP5C (protein phosphatase 5 catalytic subunit)
- PPP2CB (protein phosphatase 2 catalytic subunit beta)
- PPEF1 (protein phosphatase with EF-hand domain 1)
- PPP3CA (protein phosphatase 3 catalytic subunit alpha)
- PPP6C (protein phosphatase 6 catalytic subunit)
- PPP1CA (protein phosphatase 1 catalytic subunit alpha)
- PPP1CB (protein phosphatase 1 catalytic subunit beta)

Link: https://www.ebi.ac.uk/interpro/entry/IPR006186
